spindle pole body
Homo sapiens, Harmonizome dataset COMPARTMENTS Text-mining Protein Localization Evidence Scores

The microtubule organizing center in fungi; functionally homologous to the animal cell centrosome. (Gene Ontology, GO_0005816)

Set type: cellular component
Association: protein-cellular component associations from automated text-mining of biomedical literature
Measurement: association by text-mining

Genes (165):
SFTPB, PROS2P, SFTPC, NKX2-1, SCGB1A1, ABCA3, FTSJ1, SFTPA1, CDC14A, TUBGCP2, FGF7, CCDC59, SFTPA2, MSMB, CCP110, RAB40AL, PCNT, SFTPD, HIKESHI, HOXB5, FGF10, SFI1, PLK1, CKAP5, MEI1,
CDK1, SPO11, STK40, WRAP73, CALM3, CALM1, CALM2, CCNB1IP1, BORA, CLIP1, TMEM33, GOLGA7, NME1-NME2, PLAGL2, AQP5, AMN1, THUMPD1, CETN1, CAMKK1, FXYD1, OIT3, CD248, PPP4R1, RICTOR, FMN1,
MZT1, MPPE1, FBXW7, CDC7, ASPRV1, PCDHGA10, NEK11, LRRC38, NME2, AMT, FGF18, MPEG1, AOAH, NUDC, CETN3, PPARGC1B, SELENOI, SEPTIN7, DNAH14, DNAH12, ACTG1, NT5C, CAPN5, SP3, DCTN1,
DYNC1H1, DNAH5, NIM1K, DDI1, ACTB, ACTR1A, CDC20, CHFR, ALB, HOXA4, CTDSPL, CDC34, NUP37, TUBA1A, DNAH9, FGF1, HOXB8, FOXM1, MMP10, INCENP, AURKB, ITGB1BP1, PSMA7, ESPL1, FOXF1,
TNF, STK38, CSF2, PDPN, CTU2, IL1A, SCD5, GPR162, FASN, NCOA2, NDC80, FOXA1, RXRG, NEK7, SZRD1, KRIT1, TUBGCP3, RAB3D, CEACAM5, FOXA2, IL13, SUMO1, SNF8, PIGN, PPP1R7,
MIA, CDC37, SPC24, CTSH, PCNA, DSPP, LPCAT3, SPC25, CTSC, RARS1, FLT1, GLB1, CENPS, NDC1, HOXA5, HOXB7, ANLN, ATR, NEK9, NEK6, HFM1, NEK1, TUBB2A, EPCAM, LGALS8,
PLA2G7, PTPA, REM1, SEPTIN5, RTN1, LST1, IFITM2, NCOA1, H3-5, KDM6B, REEP5, BLOC1S2, AHCTF1, CCNA1, GHRL
